Organism: Mus musculus
Source: Alliance of Genome Resources disease annotations
Evidence codes: IEA electronic annotation

Associated genes (3):
- Ntrk1 (neurotrophic tyrosine kinase, receptor, type 1): implicated via orthology, IEA based on Ntrk1 (Rno)
- Ngf (nerve growth factor): marker via orthology, IEA based on Ngf (Rno)
- Fcgr4 (Fc receptor, IgG, low affinity IV): implicated via orthology, IEA based on Fcgr3a (Rno)

Disease: myofascial pain syndrome
Muscular pain in numerous body regions that can be reproduced by pressure on TRIGGER POINTS, localized hardenings in skeletal muscle tissue. Pain is referred to a location distant from the trigger points. A prime example is the TEMPOROMANDIBULAR JOINT DYSFUNCTION SYNDROME.
Identifier: DOID:431
Synonyms: myofascial pain syndromes; Myofascial Trigger Point Pain
Parent terms: is a muscular disease; is a syndrome; is a myopathy
